Gene list: PCDHB7
Species: Homo sapiens
Database: Harmonizome dataset Pathway Commons Protein-Protein Interactions
Description: protocadherin beta 7. This gene is a member of the protocadherin beta gene cluster, one of three related gene clusters tandemly linked on chromosome five. The gene clusters demonstrate an unusual genomic organization similar to that of B-cell and T-cell receptor gene clusters. The beta cluster contains 16 genes and 3 pseudogenes, each encoding 6 extracellular cadherin domains and a cytoplasmic tail that deviates from others in the cadherin superfamily. The extracellular domains interact in a homophilic manner to specify differential cell-cell connections. Unlike the alpha and gamma clusters, the transcripts from these genes are made up of only one large exon, not sharing common 3' exons as expected. These neural cadherin-like cell adhesion proteins are integral plasma membrane proteins. Their specific functions are unknown but they most likely play a critical role in the establishment and function of specific cell-cell neural connections. The transcript for this particular family member uses more than one polyadenylation site. [provided by RefSeq, Jul 2008] (NCBI Entrez Gene Database, 56129)
Link: http://www.ncbi.nlm.nih.gov/gene/56129
Set type: interacting protein
Association: protein-protein associations from low-throughput or high-throughput protein-protein interaction data
Measurement: association by data aggregation

Genes (14):
CSNK2A1, CSNK2A2, CSNK2B, CTNND1, CTNND2, EGFR, ERBB2, ERBB3, ERBB4, FER, FYN, PTPN1, SRC, UBC
